positive regulation of centriole replication (GO:0046601)
Mus musculus, miEAA, GO Annotations indirect mature

microRNAs (21):
- mmu-miR-5125
- mmu-miR-297b-3p
- mmu-miR-466b-3p
- mmu-miR-3087-3p
- mmu-miR-466m-3p
- mmu-miR-5135
- mmu-miR-466o-3p
- mmu-miR-34b-3p
- mmu-miR-1b-5p
- mmu-miR-467g
- mmu-miR-466p-3p
- mmu-miR-301b-3p
- mmu-miR-3064-5p
- mmu-miR-466a-3p
- mmu-miR-3110-5p
- mmu-miR-3085-3p
- mmu-miR-466d-3p
- mmu-miR-466c-3p
- mmu-miR-376c-3p
- mmu-miR-3470b
- mmu-miR-466e-3p
